Organism: Rattus norvegicus
Source: Alliance of Genome Resources disease annotations
Evidence codes: IEA electronic annotation

Associated genes (15):
- Slc4a1 (solute carrier family 4 member 1 (Diego blood group)): implicated via orthology, IEA based on BOR1 (Sce), SLC4A1 (Hsa)
- Spta1 (spectrin, alpha, erythrocytic 1): implicated via orthology, IEA based on SPTA1 (Hsa)
- Slc4a9 (solute carrier family 4 member 9): implicated via orthology, IEA based on BOR1 (Sce)
- Slc4a4 (solute carrier family 4 member 4): implicated via orthology, IEA based on BOR1 (Sce)
- Slc4a3 (solute carrier family 4 member 3): implicated via orthology, IEA based on BOR1 (Sce)
- Sptb (spectrin, beta, erythrocytic): marker via orthology, IEA based on SPTB (Hsa) | implicated via orthology, IEA based on SPTB (Hsa), sptb (Dre)
- Slc4a7 (solute carrier family 4 member 7): implicated via orthology, IEA based on BOR1 (Sce)
- Slc4a8 (solute carrier family 4 member 8): implicated via orthology, IEA based on BOR1 (Sce)
- Ank1 (ankyrin 1): implicated via orthology, IEA based on ANK1 (Hsa)
- Slc4a5 (solute carrier family 4 member 5): implicated via orthology, IEA based on BOR1 (Sce)
- Slc4a2 (solute carrier family 4 member 2): implicated via orthology, IEA based on BOR1 (Sce)
- Slc4a11 (solute carrier family 4 member 11): implicated via orthology, IEA based on BOR1 (Sce)
- Epb42 (erythrocyte membrane protein band 4.2): implicated via orthology, IEA based on EPB42 (Hsa)
- Klf1 (KLF transcription factor 1): implicated via orthology, IEA based on Klf1 (Mmu)
- Slc4a10 (solute carrier family 4 member 10): implicated via orthology, IEA based on BOR1 (Sce)

Further genes annotated to more specific terms (1):
- Add2 (adducin 2)

Disease: hereditary spherocytosis
A congenital hemolytic anemia characterized by the production of red blood cells with a sphere shape, rather than the normal biconcave disk shape.
Identifier: DOID:12971
Synonyms: acholuric jaundice; chronic acholuric jaundice; congenital hemolytic jaundice; congenital spherocytic hemolytic anemia; congenital spherocytosis; Debrie's familial haemolytic disease
Parent terms: is a obstructive jaundice; is a congenital hemolytic anemia
Child terms with annotated genes: hereditary spherocytosis type 1 (4); hereditary spherocytosis type 2 (1); hereditary spherocytosis type 3 (1); hereditary spherocytosis type 4 (1); hereditary spherocytosis type 5 (1)
